gga-miR-20a-5p
Gallus gallus, miRDB v6.0

Method: targets predicted by MirTarget, scored from 50 to 100; a score above 80 is most likely real

Predicted targets, score 80 to 90 (235):
ADAMTS5, ADAMTSL2, ADAP1L, ADCY2, ADRA1B, AFF3, AFF4, ANKFY1, ANKRD9, ANKS6, ARHGEF3, ARID4A, ARVCF, ATG4A, ATP13A3, B4GALNT3, BBX, BEND7, BICC1, BMT2, BNC2, BTBD10, C16orf52, C2orf69, C6orf132,
CACNA1H, CACUL1, CALD1, CAMK2D, CAMK2N2, CBX8, CCDC9B, CCNB1, CCNY, CDC37L1, CEP128, CEP170, CLSTN1, CLUAP1, CNOT6L, CNOT7, CNTNAP1, COMP, CREB1, CREB5, CTBS, CYLD, CYP2U1, DAGLA, DDX5,
DEPTOR, DISP3, DPP7, ELK3, ELK4, ENTPD4, EPG5, EPS15, ETNK1, ETV1, F3, FAM13A, FAT4, FBXL21, FBXL3, FBXO41, FHIP2A, FN1, FYCO1, FZD3, GGACT, GID4, GNS, GOLGA2, GPI,
GPR12, GUCY1A3, HECTD2, IDUA, IFNGR2, IL17RD, IMPA1, ISM2, KCNH5, KCNK9, KDM1B, KDM2A, KIF13B, KIF1B, KLF3, KLF6, KLHL12, KPNA2, LDLRAP1, LOC121106448, LOC422090, LRIG1, LZIC, MAGI3, MAML1,
MAP1LC3A, MAP3K5, MFAP3L, MIDEAS, MINA, MKNK2, MOSPD2, MTX3, MXI1, MYLIP, MYRIP, NCKAP5, NCOA3, NF2L, NR4A3, NTRK3, OPRL1, PAFAH1B1, PCMTD1, PDLIM5, PEX11A, PFKFB3, PFKP, PGBD5, PGP,
PHAF1, PHTF2, PITPNA, PKD1, PLCE1, PLEKHD1, PLXND1, PPP1R3D, PPP3R1, PPP6C, PRDM6, PREX1, PTPN3, PXDC1, RAB10, RAB12, RAB33B, RADX, RASA1, RASD1, RCOR3, REST, RETREG1, REV3L, RPAIN,
RSBN1L, RUBCN, SACS, SALL1, SALL3, SAMHD1, SAR1B, SCAMP2, SEC24D, SERPINB2, SFRP4, SH3GLB2, SH3PXD2A, SHC4, SLC12A8, SLC24A4, SLC25A13, SLC25A36, SLC30A9, SLC35B3, SLC36A1, SLC39A9, SLC4A4, SLC4A7, SMAD6,
SMOC2, SNX16, SOCS6, SPIRE1L, STARD5, STC1, STK38, STXBP5, SUCO, TASOR, TBC1D12, TBC1D2B, TBC1D5, TES, TFB1M, TGFBRAP1, TIAM1, TLE4, TM7SF3, TMED5, TMEM254, TMEM86A, TOLLIP, TOM1L1, TOPORS,
TPCN2, TRMT61B, TRPM3, TRPM6, TTPAL, TTYH3, TUBE1, TXNDC11, UBXN2A, UHRF1BP1, ULK1, USP12-like, USP28, USP40, USP6, UXS1, VASH2, VPS13C, VSX1, WASF1, WBP2, WDR37, WDR59, XKR6, XRN1,
YWHAQ, ZBTB47, ZFPM2, ZNF148, ZNF385C, ZNF512B, ZNF800, ZNF827, ZNF831, ZRANB3

Predicted targets, score 90 to 100 (221):
ABCB9, ABHD2, ACER2, ACER3, ACOX1, ACSL4, ADAMTS6, AGAP1, AHR1A, AKTIP, ANKIB1, ANKRD29, ANKRD52, AP2B1, APCDD1, ARHGAP12, ARID4B, ARL4A, ARSK, ATE1, ATG16L2, ATXN1L, BHLHE41, BMP2K, BMPR2,
BPIFB3, BRMS1L, BROX, CA5A, CAPN15, CD274, CEP97, CFL2, CHIC1, CLOCK, CMPK1, CNKSR3, COBLL1, COL4A3, DAB2, DDHD1, DENND5B, DERL2, DNAJC28, DNAL1, DSG4, DYNC1LI2, E2F5, EEA1, EGLN3,
EHD4, ENPP4, EP400, EPHA4, EZH1, FAM102A, FAM13C, FAM210A, FAM3C, FBXL5, FBXO30, FBXO48, FCHO2, FEM1C, FGD4, FGD5, GAB1, GAS7, GINM1, GNPNAT1, GPR137C, GPR6, GPR63, HAS2, HBP1,
HERC3L, HIVEP3, HLF, HN1, HS3ST5, IL1RAPL1, IPO7, ITGA4, ITGB8, JMY, KAT2B, KCNJ1, KICS2, KIF23, KLB, KLHL20, KLHL28, KPNA5, L3MBTL3, LIMA1, LPCAT2, LPGAT1, LRCH1, LYST, MAP3K14,
MAP3K2, MAP3K9, MARCHF8, MCF2L, MFN2, MIXL1, MTMR3, MTRFR, MUC27, MYO9B, NABP1, NBEAL1, NEDD4L, NPAS2, NPAS3, NR2C2, NTN4, ORMDL3, OSBPL5, PAPOLB, PASD1, PBX3, PDCD1LG2, PDE3B, PDPR,
PEX5L, PFN2, PHC3, PLCXD1, PLEKHA3, PLEKHO2, POLR3G, PP2D1, PPP1R21, PPP1R3B, PRDM11, PRKAA2, PRR14L, PRR16, PRRG1, PTHLH, PURG, PXK, PXYLP1, RAB11FIP4, RAB11FIP5, RAB22A, RAB5B, RASA2, RASA3,
RASGRF2, RASL11B, RB1CC1, RCAN3, RGMB, RNF128, RNF150, RORA, ROS1, RPS6KA5, RRM2, SCN2A, SEMA7A, SERTAD2, SFMBT1, SHPRH, SLC13A1, SLC16A6, SLC16A9, SLC1A2, SLC22A23, SLC25A24, SLC2A13, SLC45A4, SLC46A3,
SLC47A1, SMCR8, SNTG1, SNX8, SORL1, SOS1, SPOPL, SRPK2, SSH1, SSH2, STIL, STK17B, STYX, TBC1D20, TBC1D9, TGFBR2, TMEM170B, TMEM200C, TNFRSF21, TNKS2, TRAPPC10, TRIP11, TRPC4, TRPV2, TSG101,
TSHZ3, TTC39C, UBE2B, UNC80, UNKL, USP3, USP46, VIPR1, VLDLR, WBP2NL, WFS1, YOD1, YPEL1, YTHDF3, ZBTB18, ZBTB20, ZFAND4, ZFP91, ZFYVE26, ZFYVE9, ZNF367

Transcript models since retired from RefSeq, score 80 or more (237):
NM_001012585 XM_001231824 XM_001233671 XM_001234280 XM_003641409 XM_003641410 XM_003642123 XM_003642808 XM_004935478 XM_004935632 XM_004936503 XM_004937931 XM_004938271 XM_004938382 XM_004940500 XM_004940501 XM_004940502 XM_004940505 XM_004940506 XM_004940510 XM_004941932 XM_004941933 XM_004941941 XM_004942264 XM_004942673
XM_004942813 XM_004942814 XM_004942952 XM_004944560 XM_004945308 XM_004945948 XM_004945949 XM_004949000 XM_015272625 XM_015273193 XM_015274672 XM_015275131 XM_015275530 XM_015275777 XM_015276011 XM_015276304 XM_015276310 XM_015276358 XM_015276393 XM_015276394 XM_015276619 XM_015276775 XM_015276780 XM_015276814 XM_015276816
XM_015277314 XM_015277315 XM_015277316 XM_015277389 XM_015277390 XM_015277392 XM_015277842 XM_015277844 XM_015277845 XM_015277846 XM_015277847 XM_015277848 XM_015277849 XM_015277850 XM_015277853 XM_015277854 XM_015278045 XM_015278063 XM_015278065 XM_015278068 XM_015278069 XM_015278187 XM_015278610 XM_015278612 XM_015278614
XM_015278643 XM_015278804 XM_015278805 XM_015278807 XM_015278887 XM_015278888 XM_015278889 XM_015278958 XM_015279485 XM_015279494 XM_015279781 XM_015279783 XM_015279837 XM_015279914 XM_015280086 XM_015280152 XM_015280154 XM_015280157 XM_015280165 XM_015280166 XM_015280167 XM_015280168 XM_015280169 XM_015280175 XM_015280177
XM_015280178 XM_015280179 XM_015280180 XM_015280182 XM_015280834 XM_015281563 XM_015281564 XM_015281565 XM_015282118 XM_015282121 XM_015282122 XM_015282378 XM_015283162 XM_015283193 XM_015283194 XM_015283668 XM_015283670 XM_015283671 XM_015283672 XM_015283677 XM_015283863 XM_015283984 XM_015284051 XM_015284132 XM_015284133
XM_015284134 XM_015284135 XM_015284136 XM_015284251 XM_015284514 XM_015284551 XM_015284583 XM_015284586 XM_015284937 XM_015284938 XM_015284939 XM_015284940 XM_015284941 XM_015284942 XM_015284974 XM_015284975 XM_015285144 XM_015285396 XM_015285474 XM_015285483 XM_015285631 XM_015285640 XM_015285802 XM_015286061 XM_015286062
XM_015286243 XM_015286366 XM_015286672 XM_015287068 XM_015287073 XM_015287081 XM_015287082 XM_015287083 XM_015287084 XM_015287545 XM_015287588 XM_015287902 XM_015287964 XM_015288024 XM_015288026 XM_015288131 XM_015288651 XM_015289068 XM_015289072 XM_015289359 XM_015289364 XM_015289393 XM_015289467 XM_015289597 XM_015289731
XM_015289732 XM_015289733 XM_015289735 XM_015289934 XM_015289935 XM_015289967 XM_015289969 XM_015290369 XM_015291732 XM_015291828 XM_015291830 XM_015291831 XM_015291834 XM_015291835 XM_015292135 XM_015292139 XM_015292386 XM_015292693 XM_015292700 XM_015292752 XM_015293052 XM_015293053 XM_015293054 XM_015293823 XM_015293979
XM_015294344 XM_015294519 XM_015294520 XM_015294808 XM_015295215 XM_015295220 XM_015295400 XM_015295777 XM_015296024 XM_015296026 XM_015296103 XM_015296458 XM_015296683 XM_015296684 XM_015296685 XM_015296731 XM_015298208 XM_015299634 XM_015299635 XM_015299636 XM_015299657 XM_015301833 XM_015301839 XM_015301861 XM_015302302
XM_415687 XM_416699 XM_417330 XM_417378 XM_421181 XM_421333 XM_421488 XM_421964 XM_425704 XM_426077 XM_426078 XM_429533
